ETV5 (ETS variant transcription factor 5)
Homo sapiens, ChEA3 tissue library, pancreas

Content: genes co-expressed with the factor in samples of this tissue

Co-expressed genes (300):
ECT2, RBM24, DLX2, SLC35F2, MELK, TYMS, NEMP1, MSH2, CENPI, ATIC, ZIC2, IMMT, CDC7, MCTS2, TPX2, PRAME, BNIP3P11, HASPIN, CDCA7, ZIC5, CABYR, BIRC5, GBX2, ERCC6L, SPAG5,
SPDL1, DLX1, RACGAP1, TRIP13, PCOLCE2, TSSK5P, BUB1, LRPPRC, POGLUT3, WDR75, DHX33, NCAPH, USP39, CIP2A, PPAT, NDC1, DLX4, SHCBP1, SBK3, PLK1, TOPBP1, ANLN, DEPDC1, CCNE1, RPA1,
CYB5B, C12orf56, RUVBL1, ARHGAP11A, CDCA5, LRFN1, HOXB7, PRKDC, RUMY1, KIF23, GEMIN4, C1QL4, CD109, KIF4A, DDIAS, SNX18P7, RAD54L, CCT6A, BUB1B, RUMY4, RAD54B, NSUN2, RP3-468K18.6, B4GALNT1, CCT4,
CSTF2, DSCC1, DUXAP8, ARHGAP29, DLAT, GMPS, RP11-381E24.4, RUMY2, POFUT1, NDC80, PRMT3, POLR1E, PRMT5, CDC20, ANAPC1, GRHPR, NUP155, MTHFD1, KIF2C, UNG, NCAPD3, CSPG5, DKC1, PLK4, PGAM1,
ORC1, DTL, CTPS1, KPNB1, AIFM1, NCAPG2, CRIM1, CDCA4, CCT3, NOLC1, RET, ARMC12, KIF11, TSR1, CENPO, MCM2, CKAP5, NF2, GEMIN5, RP11-145E5.5, CBL, ZWILCH, TWNK, FBXO5, CCNA2,
RGS20, ESX1, FAM86JP, SLC25A1P5, SMS, FIGNL1, PAICS, CHEK1, ALYREF, GART, CDCA8, RASSF8, HJURP, PSRC1, CYP4F22, CDC25A, HSPD1, IPO7, AFAP1, NEU3, GOLGA8H, ERLIN1, AURKA, CENPA, ZNF239,
XPO1, CCT5, EPOP, MYPN, DLGAP5, DSN1, SMC4, UTP14A, CEP55, UCK2, SFXN1, PRIM2, TMEM185B, HEATR1, VIM, OSR2, MRPL37, RRP1B, WDCP, KPNA2, RPUSD4, RP1-302G2.5, HMX2, NPM1, ZW10,
SGO2, TNNT1, ZNHIT6, HSF2BP, PRRT4, KIF22, H3P4, FBXO17, GARS1, NCAPG, NCEH1, ZNF887P, DDX43, NUDCD1, ULK4P1, TTK, CKAP2, ACOT7, MTFR1, PMS2, GINS1, AC069282.6, FOXO1B, PRR35, RNF26,
TRAIP, ALG8, SPRY4, FAF2, ADORA2B, ATP8B3, PRC1, LA16C-349E11.1, RP11-23J9.7, RYK, EIF4G1, STOML2, ZNF878, SCML2, ADAM11, RFC4, KIF24, RP11-55J15.2, CKAP2L, HNRNPA2B1, POLR1B, UTP20, KREMEN2, NKRF, CDK1,
EME1, RNASEH2A, XPO5, RP13-685P2.7, BFAR, RFWD3, FAM53A, MCOLN2, ESPL1, MCM4, RAD51, CENPH, PIMREG, AUNIP, TBCE, BUB3, POC1A, FKBP1A, G2E3, INTS13, OSTCP1, GNG13, MRPS27, SRSF1, VAX1,
ULBP3, CBX3, STIP1, URB2, NCBP2, MYBL1, KIFC1, CCT7, CHORDC1, LLNLR-304A6.2, SMIM45, CAP2, EPB41L2, SUV39H1, RNF182, PARPBP, NEDD1, C5orf34, BCL2L12, PTDSS1, UTP18, LRRC8C, SATB2, LMNB2, OTX1,
CDCA7L, RP11-126O22.1, ALKBH8, IARS2, RPE, MCM10, FARSB, PPP2R5D, RFC5, AKT2, DESI2, TIMM50, CIT, CTAGE7P, GJC1, WRAP53, TCP1, PAK2, HMX3, KIF18A, KDM4D, POLQ, SIX1, DARS2, RP11-496I2.5
